Disease: deafness, dystonia, and cerebral hypomyelination
Species: Homo sapiens
Database: Alliance of Genome Resources disease annotations
Description: A syndrome characterized by motor and intellectual disabilities, dystonia, sensorineural deafness, white-matter changes and disorganization of the Golgi apparatus that has material basis in heterozygous mutation in the BCAP31 gene on chromosome Xq28.
Identifier: DOID:0112123
Synonyms: BCAP31-related condition; contiguous Abcd1/Dxs1375e deletion syndrome; DDCH; severe motor and intellectual disabilities-sensorineural deafness-dystonia syndrome; severe motor and intellectual disabilities-sensorineural hearing loss-dystonia syndrome
Parent terms: is a X-linked dominant disease; is a chromosomal disease; is a syndrome; is a Multiple Abnormalities
Evidence codes: IAGP association of genotype and phenotype

Associated genes (1):
- BCAP31 (B cell receptor associated protein 31): implicated, IAGP
